Gene set: intramolecular oxidoreductase activity, transposing C=C bonds (GO:0016863)
Species: Drosophila melanogaster
Database: FlyEnrichr library GO Molecular Function 2018
Set type: genes annotated to a Gene Ontology molecular function

Genes (9):
Dci CG4592 yellow-f yellow-f2 CG4594 CG9577 CG4598 Idi CG7724
